# regulation of response to osmotic stress

Organism: Xenopus tropicalis
Source: Gene Ontology annotations
Aspect: biological process
Evidence codes: IBA biological aspect of ancestor

Any process that modulates the rate or extent of the response to osmotic stress.

Genes annotated directly (1):
- mlc1 (megalencephalic leukoencephalopathy with subcortical cysts 1): involved in, IBA

Identifier: GO:0047484
Parent terms: is a regulation of response to stress
Regulates: regulates response to osmotic stress
